# Neurodegeneration

Organism: Homo sapiens
Source: Harmonizome dataset DisGeNET Gene-Disease Associations
Set type: disease
Association: gene-disease associations curated from genetic association studies
Measurement: genetic association by data aggregation from genome-wide association and other genetic association studies

a retrogressive impairment of function or destruction of neural tissue (Mammalian Phenotype Ontology, MP_0002229)

Genes (50):
SGSH, GCH1, IGFALS, REPS1, PRPS1, SPAG9, GFER, SPARC, PLB1, C9orf72, HIBCH, CALB1, ATP13A2, FBXO7, PRKN, AGTPBP1, FA2H, SLC52A3, PANK1, GJA1, SOD1, SQSTM1, FTL, PLA2G1B, ATG10,
C19orf12, F5, PANK2, WDR45, YWHAZ, TFRC, PLA2G4A, GLB1, COASY, DMRT1, DDHD1, PRKRA, ENO2, FXN, CP, CHMP2B, UBTF, RAB39B, PINK1, PLA2G6, SLC6A3, ADPRS, CRAT, DCAF17, SLC11A2

Link: https://www.disgenet.org/browser/0/1/0/C0524851
